AGGUGGC
Homo sapiens, miEAA, miRBase Seed family mature

microRNAs (2):
- hsa-miR-6815-5p
- hsa-miR-6865-5p
